# primary ciliary dyskinesia 21

Organism: Xenopus tropicalis
Source: Alliance of Genome Resources disease annotations
Evidence codes: IEA electronic annotation

A primary ciliary dyskinesia that is characterized by autosomal recessive inheritance with a missing Nexin link, infantile onset of chronic sinopulmonary infections, and has material basis in homozygous mutation in the DRC1 gene on chromosome 2p23.

Associated genes (1):
- drc1 (dynein regulatory complex subunit 1): implicated via orthology, IEA based on DRC1 (Hsa), Drc1 (Mmu)

Identifier: DOID:0110596
Synonyms: CILD21; primary ciliary dyskinesia 21 without situs inversus
Parent terms: is a primary ciliary dyskinesia
